Organism: Homo sapiens
Source: Enrichr library Orphanet Augmented 2021
Set type: genes associated with a disease
Resource: http://www.orphadata.org/

Genes (101):
AC016712, AC073065, AC110926, AC156455, ACSM2A, ADAMTSL3, AL023806, AL049794, AMD1P4, AP4S1, ASB3, C15orf40, C2orf92, C4orf36, C5AR2, CA5A, CATSPERG, CCDC122, CCDC38, CCL16, CCNB3P1, CEACAM22P, CFAP54, CFAP97D1, CYP1A2,
CYP3A43, CYP4F8, CYSLTR1, EYS, FAM228B, FAM241A, GALR1, GDPGP1, GNRHR2, GPR82, GRAMD4P3, GTF2IP7, GYG2P1, HAMP, HELB, HNRNPA1P54, HTN1, IDO2, KIAA2012, KIN, KIR3DX1, KLRD1, LINC02898, LRRC74B, MAS1,
METTL21A, MIPOL1, MOGAT3, MPV17L, MRPS17P1, MTO1, NIBAN3, NOPCHAP1, NPAP1, NPFFR1, NUGGC, OLA1P3, OR7D2, OR7E94P, PARP15, PCDHB1, PGBD4, POU5F2, PPIAL4G, PPP5D1P, RBM22P2, RDH16, REXO1L1P, RPAP2, SAG,
SERPINA10, SLC14A2, SLC27A5, SLC35E3, SULT1B1, TCF23, TMEM212, TMEM78, TOGARAM2, TPH2, TRIM72, TRIM73, UPB1, WDPCP, WHAMMP3, YWHAQP5, ZBTB8B, ZC3H11D, ZNF26, ZNF383, ZNF556, ZNF557, ZNF665, ZNF674, ZNF716,
ZNF891

Gene set: Hyperammonemic encephalopathy due to carbonic anhydrase VA deficiency ORPHA:401948
